GO term: hydrolase activity, acting on acid anhydrides, in phosphorus-containing anhydrides
Species: Candida albicans SC5314
Database: Gene Ontology annotations
Description: Catalysis of the hydrolysis of any acid anhydride which contains phosphorus.
Identifier: GO:0016818
Parent terms: is a hydrolase activity, acting on acid anhydrides
Child terms with annotated genes: pyrophosphatase activity (224); RNA NAD+-cap (NAD+-forming) hydrolase activity (1)
Aspect: molecular function
Evidence codes: IEA electronic annotation

Genes annotated directly (3):
- CAALFM_C200350WA (DNA helicase): enables, IEA
- CAALFM_C201240CA (uncharacterized protein): enables, IEA
- RAD3 (TFIIH/NER complex ATP-dependent 5'-3' DNA helicase subunit): enables, IEA

Further genes annotated to more specific terms (224):
ADP1, AFG1, APA2, ARF1, ARF3, ARL3, ATM1, BMS1, BRN1, CAALFM_C102100WA, CAALFM_C102380CA, CAALFM_C102760WA, CAALFM_C103260WA, CAALFM_C103360WA, CAALFM_C104150CA, CAALFM_C106800WA, CAALFM_C107050CA, CAALFM_C107470CA, CAALFM_C107480CA, CAALFM_C109440WA, CAALFM_C109810WA, CAALFM_C113060CA, CAALFM_C113270WA, CAALFM_C200820WA, CAALFM_C202490CA,
CAALFM_C206080CA, CAALFM_C208740WA, CAALFM_C209250WA, CAALFM_C305360CA, CAALFM_C402780WA, CAALFM_C405980CA, CAALFM_C406230CA, CAALFM_C406430CA, CAALFM_C406790WA, CAALFM_C406910WA, CAALFM_C502020CA, CAALFM_C502220CA, CAALFM_C504640CA, CAALFM_C504900CA, CAALFM_C602230WA, CAALFM_C602410WA, CAALFM_C603820CA, CAALFM_C604450WA, CAALFM_C700680WA, CAALFM_C701190WA, CAALFM_C702460CA, CAALFM_C703500WA, CAALFM_C704260WA, CAALFM_CR01630CA, CAALFM_CR03180WA,
CAALFM_CR03440WA, CAALFM_CR03590CA, CAALFM_CR03640CA, CAALFM_CR05160CA, CAALFM_CR05970CA, CAALFM_CR06520CA, CAALFM_CR06680CA, CAALFM_CR08200CA, CAALFM_CR08590WA, CAF16, CAG1, CCC2, CCT2, CCT3, CCT5, CCT6, CCT7, CCT8, CDC10, CDC11, CDC12, CDC3, CDC42, CDC47, CDC48,
CDC54, CDR1, CDR11, CDR2, CDR4, CEF3, CET1, CRL1, CRP1, CTF18, CWH8, DCP2, DLH1, DNF1, DNF2, DNF3, DNM1, DRG1, DRS2, DUT1, DYN1, EFT2, ELF1, ENA2, ENA21,
FHL1, FZO1, GCD11, GCN20, GDA1, GEM1, GPA2, GSP1, GTR1, HAM1, HIS4, HNT2, HRT2, HSP104, HSP70, HSP78, HSP90, HST6, INO80, IPP1, KAR2, KAR3, KIP2, KIP3, KIP4,
LHS1, MCM6, MDL2, MDN1, MDR1, MEF2, MGM1, MLH1, MLH3, MLT1, MODF, MSI3, MTG1, MTG2, NAG6, NEO1, NOG1, PCD1, PEX1, PEX6, PHM5, PIF1, PIM1, PMA1, PMC1,
PMR1, PMS1, PPX1, PR26, PXA1, PXA2, RAC1, RAD51, RAS1, RAS2, RFC1, RFC2, RFC4, RFC5, RHB1, RHO1, RHO2, RHO3, RIA1, RIX7, RLI1, ROA1, RPT1, RPT4, RPT5,
RPT6, RSR1, RVB1, RVB2, SAR1, SEC18, SEC4, SEP7, SIW14, SMC1, SMC6, SNQ2, SNU114, SPF1, SPR28, SPR3, SRP101, SRP54, SSA2, SSB1, SSC1, SSQ1, SSZ1, SUP35, SWR1,
TCP1, TEF1, TEF2, TEM1, TFP1, TSR1, VIP1, VPS1, VPS21, VPS4, YBN5, YCF1, YCG1, YCS4, YME1, YOR1, YPT1, YPT31, YPT52, YPT53, YPT7, YPT72, YSA1, YTA6
